Organism: Homo sapiens
Source: Enrichr library Elsevier Pathway Collection
Set type: genes taking part in a curated pathway
Resource: http://www.transgene.ru/disease-pathways/

Genes (26):
AKT1 APOE APP BAD BAX BCL2 CDK5 CDK5R1 CEBPB CYCS DAB1 DLG4 GRB2 GRIA1 GSK3B LRP8 MAPK3 MAPT NOS2 PAFAH1B1 RELN SHC1 SOS1 TGM2 VLDLR
XDH

Gene set: APP and Glutamate Signaling Cause Neuronal Dysfunction in Alzheimer Disease
